# Protein export

Organism: Rattus norvegicus
Source: miEAA, KEGG mature

microRNAs (2):
rno-miR-378a-3p rno-miR-378a-5p
